GABAergic neuron differentiation in basal ganglia
Rattus norvegicus, Gene Ontology annotations

The process in which a neuroblast acquires the specialized structural and functional features of a GABAergic inhibitory neuron in the basal ganglia. Differentiation includes the processes involved in commitment of a neuroblast to a GABAergic neuron.

Identifier: GO:0021858
Parent terms: is a GABAergic neuron differentiation
Aspect: biological process
Evidence codes: ISO sequence orthology

Genes annotated directly (1):
- Helt (helt bHLH transcription factor): acts upstream of or within, ISO
